Organism: Homo sapiens
Source: Enrichr library Orphanet Augmented 2021
Set type: genes associated with a disease
Resource: http://www.orphadata.org/

Genes (101):
ADISSP, FAM174C, PSMD8, SNRPD2, TMED1, MRPS24, WDR83OS, MRPL53, CFL1, LAMTOR2, NHP2, MRPL12, COPE, UBE2M, BCKDK, RNF181, C19orf53, PRELID1, LAMTOR1, EXOSC4, POLR2L, MRPL14, FIBP, NTMT1, PSMA7,
PPP1CA, POLR2G, ADRM1, TMEM147, C1orf122, AURKAIP1, APRT, PPP4C, NDUFB11, ATP6V1F, ZNF593, POLR2E, NDUFB7, BCAP31, COX8A, TIMM13, NME2, SNAPC2, SLC25A1, MRPS12, EIF5A, GPX4, EXOSC5, DGCR6L, LMAN2,
SF3B5, DPM3, SSNA1, BANF1, CIAO2B, DRAP1, CHMP1A, EIF3I, EIF6, GET3, BABAM1, STRA13, NOP10, MYDGF, PPP1R14B, EIF4EBP1, MEA1, AP2M1, ROMO1, NDUFA11, MRPL28, LSM4, MPG, ANAPC11, CCDC124,
YIF1B, POP7, NAA10, PSMB3, LYPLA2, SWI5, NDUFB10, SNRPB, AP2S1, TMED9, PSMB6, EMC6, METTL26, JOSD2, MRPS34, MRPL54, PFN1, NAA38, ELOB, CUTA, ITPA, GFUS, VKORC1, RBM42, HSD17B10,
LAGE3

Gene set: Familial hypocalciuric hypercalcemia type 3 ORPHA:101050
